Term: nonsyndromic deafness
Species: Homo sapiens
Database: DISEASES (Jensen lab), knowledge channel; confidence from 1 to 5
Description: An auditory system disease that is associated with permanent hearing loss caused by damage to structures in the inner ear and/or the middle ear, which is not associated with other signs and symptoms.
Identifier: DOID:0050563
Synonyms: isolated deafness; Nonsyndromic Hearing Impairment; Nonsyndromic Hearing Loss; nonsyndromic hearing loss and deafness; undifferentiated deafness
Parent terms: is a Deafness

Genes annotated directly (1):
- DIABLO (diablo IAP-binding mitochondrial protein): confidence 4, UniProtKB-KW | confidence 5, MedlinePlus

Genes annotated directly: confidence 5, MedlinePlus | confidence 4, UniProtKB-KW (82):
- ACTG1 (actin gamma 1)
- ADCY1 (adenylate cyclase 1)
- BDP1 (BDP1 general transcription factor IIIB subunit)
- CABP2 (calcium binding protein 2)
- CCDC50 (coiled-coil domain containing 50)
- CDH23 (cadherin related 23)
- CEACAM16 (CEA cell adhesion molecule 16, tectorial membrane component)
- CIB2 (calcium and integrin binding family member 2)
- CLDN14 (claudin 14)
- CLIC5 (CLIC family member 5)
- COCH (cochlin)
- COL11A2 (collagen type XI alpha 2 chain)
- COL4A6 (collagen type IV alpha 6 chain)
- CRYM (crystallin mu)
- DCDC2 (doublecortin domain containing 2)
- DIAPH1 (diaphanous related formin 1)
- ELMOD3 (ELMO domain containing 3)
- EPS8 (EGFR pathway substrate 8, signaling adaptor)
- ESPN (espin)
- ESRRB (estrogen related receptor beta)
- EYA4 (EYA transcriptional coactivator and phosphatase 4)
- GJB2 (gap junction protein beta 2)
- GJB3 (gap junction protein beta 3)
- GJB6 (gap junction protein beta 6)
- GRHL2 (grainyhead like transcription factor 2)
- GRXCR1 (glutaredoxin and cysteine rich domain containing 1)
- GRXCR2 (glutaredoxin and cysteine rich domain containing 2)
- GSDME (gasdermin E)
- HGF (hepatocyte growth factor)
- HOMER2 (homer scaffold protein 2)
- ILDR1 (immunoglobulin like domain containing receptor 1)
- KARS1 (lysyl-tRNA synthetase 1)
- KCNQ4 (potassium voltage-gated channel subfamily Q member 4)
- LHFPL5 (LHFPL tetraspan subfamily member 5)
- LOXHD1 (lipoxygenase homology PLAT domains 1)
- LRTOMT (leucine rich transmembrane and O-methyltransferase domain containing)
- MARVELD2 (MARVEL domain containing 2)
- MET (MET proto-oncogene, receptor tyrosine kinase)
- MSRB3 (methionine sulfoxide reductase B3)
- MT-CO1 (mitochondrially encoded cytochrome c oxidase I)
- MYH14 (myosin heavy chain 14)
- MYH9 (myosin heavy chain 9)
- MYO15A (myosin XVA)
- MYO3A (myosin IIIA)
- MYO6 (myosin VI)
- MYO7A (myosin VIIA)
- NARS2 (asparaginyl-tRNA synthetase 2, mitochondrial)
- OSBPL2 (oxysterol binding protein like 2)
- OTOA (otoancorin)
- OTOF (otoferlin)
- OTOG (otogelin)
- OTOGL (otogelin like)
- P2RX2 (purinergic receptor P2X 2)
- PCDH15 (protocadherin related 15)
- PJVK (pejvakin)
- PNPT1 (polyribonucleotide nucleotidyltransferase 1)
- POU3F4 (POU class 3 homeobox 4)
- POU4F3 (POU class 4 homeobox 3)
- PRPS1 (phosphoribosyl pyrophosphate synthetase 1)
- PTPRQ (protein tyrosine phosphatase receptor type Q)
- RDX (radixin)
- RIPOR2 (RHO family interacting cell polarization regulator 2)
- SERPINB6 (serpin family B member 6)
- SLC17A8 (solute carrier family 17 member 8)
- SLC26A4 (solute carrier family 26 member 4)
- SLC26A5 (solute carrier family 26 member 5)
- SMPX (small muscle protein X-linked)
- STRC (stereocilin)
- SYNE4 (spectrin repeat containing nuclear envelope family member 4)
- TBC1D24 (TBC1 domain family member 24)
- TECTA (tectorin alpha)
- TMC1 (transmembrane channel like 1)
- TMEM132E (transmembrane protein 132E)
- TMIE (transmembrane inner ear)
- TMPRSS3 (transmembrane serine protease 3)
- TNC (tenascin C)
- TPRN (taperin)
- TRIOBP (TRIO and F-actin binding protein)
- TSPEAR (thrombospondin type laminin G domain and EAR repeats)
- USH1C (USH1 protein network component harmonin)
- WFS1 (wolframin ER transmembrane glycoprotein)
- WHRN (whirlin)

Genes annotated directly: confidence 4, UniProtKB-KW (52):
PPIP5K2 THOC1 GPR156 SLC44A4 GRAP S1PR2 SLC12A2 TBL1Y MCM2 DIAPH3 TRRAP REST MPZL2 MYO1F LMX1A TMTC4 CDC14A SCD5 CLDN9 GAS2 EPHA10 ATOH1 ATP2B2 ESRP1 PKHD1L1
TMEM43 SIX1 CLRN2 MINAR2 AFG2B PI4KB ATP11A TRMU GDF6 PDE1C STX4 CD164 GAB1 WBP2 SPNS2 PLS1 KITLG PDZD7 EPS8L2 ABCC1 COL11A1 ROR1 GREB1L USP48 NLRP3
DMXL2 MAP1B

Genes annotated directly: confidence 5, MedlinePlus (8):
- BSND (barttin CLCNK type accessory subunit beta)
- DSPP (dentin sialophosphoprotein)
- GIPC3 (GIPC PDZ domain containing family member 3)
- GPSM2 (G protein signaling modulator 2)
- hsa-miR-96-5p
- MT-RNR1 (mitochondrially encoded 12S RNA)
- MT-TS1 (mitochondrially encoded tRNA serine 1 (UCN))
- TJP2 (tight junction protein 2)
